PRKD2 (protein kinase D2)
Homo sapiens, KEA3, mentha library

Content: binding partners from mentha

Interacting proteins (46):
ARFIP1, ARPC5, CASK, CDK10, CHM, CSNK1A1, CSNK1E, DOCK5, DST, GLRX3, GML, GORASP1, GRIP1, HDAC7, HEY1, HSP90AA1, HSP90AB1, IFNAR1, IL13RA2, MTF2, MYH9, NGDN, NGRN, NTRK1, PDLIM7,
PFDN1, PHYHIP, PLA2G10, PRKD3, PSG3, PTPN3, RAE1, RARB, RFFL, RRBP1, RXRA, SEC23IP, SKP2, SNRNP70, ST8SIA4, SYT2, TPSB2, TSC22D4, XPO1, YWHAH, YWHAQ
